# DNA-binding transcription repressor activity, RNA polymerase III-specific

Organism: Schizosaccharomyces pombe
Source: Gene Ontology annotations
Aspect: molecular function
Evidence codes: EXP inferred from experiment

A DNA-binding transcription factor activity that represses or decreases the transcription of specific genes sets transcribed by RNA polymerase III.

Genes annotated directly (1):
- maf1 (RNA polymerase III-inhibiting protein Maf1): enables, EXP PMID:31833215

Identifier: GO:0106250
Parent terms: is a DNA-binding transcription repressor activity
